Organism: Saccharomyces cerevisiae S288C
Source: Gene Ontology annotations
Aspect: molecular function
Evidence codes: IBA biological aspect of ancestor; IC inferred by curator; IEA electronic annotation; IMP mutant phenotype; NAS non-traceable author statement

Genes annotated directly (5):
- GPI1: contributes to, IC PMID:9729469 | enables, IEA
- GPI15: contributes to, IMP PMID:11746600 | enables, IEA
- GPI19: enables, IEA
- GPI2: enables, IC; IEA
- SPT14: enables, IMP PMID:10970797; IEA; IBA

Complexes and other annotated entities (1):
- Glycosylphosphatidylinositol-N-acetylglucosaminyltransferase complex: enables, NAS PMID:16278447

GO term: phosphatidylinositol N-acetylglucosaminyltransferase activity
Catalysis of the reaction: UDP-N-acetyl-D-glucosamine + phosphatidylinositol = UDP + N-acetyl-D-glucosaminylphosphatidylinositol.
Identifier: GO:0017176
Parent terms: is a acetylglucosaminyltransferase activity
